# ZNF341 (zinc finger protein 341)

Organism: Homo sapiens
Source: ChEA3 tissue library, upper GI
Content: genes co-expressed with the factor in samples of this tissue

Co-expressed genes (300):
CXorf49, CXorf49B, RBM8B, SPATA32, PNMT, RPS15AP40, CTD-2182N23.1, SPCS2P1, H2AC19, FOLR1, FAHD1, RP11-14C10.2, BFSP1, RP11-64C12.3, MEI4, AP1G2, SULT1A4, CCSAP, RPS27P23, RP11-618P17.4, NCOR1P1, H2BC4, RASGEF1A, TANGO6, RGS17P1,
TESK2, DUSP9, SUV39H1, RIPOR2, TUBA1C, ABCC6P2, HMOX1, AC145212.1, BX842568.4, LY6G6E, FDPS, SLC68A2P, WASHC2FP, HCAR3, PRDX1, GXYLT1P4, LAMTOR1, SPAAR, POLDIP2, GSTA2, RP11-141C7.2, RP1-302G2.5, HSF4, KCNJ4, HMG20A,
UNC45A, SPDYE5, AC005086.1, SLC35H1, NME1-NME2, ANG, TUBA4A, CARD14, DNAJC2, RAET1K, F11, CARD11, IHH, ZNF705A, EIF2B2, NMB, IQANK1, SPDEF, DEFB109A, TOE1, BTF3P7, SH3BP1, DUX4L50, KLC3, SAMD10,
MAFA, HSD11B1L, HCAR2, IPO4, HSPD1P6, RPL23AP87, GUCY1B2, FAM209A, RP11-496H1.1, MAX, RP11-747I9.1, SPACA1, HCG4P7, NFS1, CTD-2015H6.2, TMED11P, CKS1BP3, ALG1L9P, MICE, MTCO1P15, CSAG1, PHB1P9, ALDH3B1, TOMM40, CSAG3,
SORD2P, WWOX, RPL15P18, NOP14, GCAT, PABPC1P3, LY6K, CD101, ULBP2, ZBTB45P2, NME2, RNF166, MYLK4, MRPL35P3, CYBA, AL590762.6, SMPDL3B, AL589743.1, ZNFX1, RP11-496I2.5, AP000304.12, SMG1P6, MMP25, RTN4RL2, RBAK-RBAKDN,
GANC, GDF15, GTPBP10, NDUFV2P1, IFNWP19, MAZ, PABPC4, CAPG, LMNTD2, MYLK2, RPSAP41, ITGB2, RP1-283E3.4, RPL36AP13, ANGPT4, RCN1P2, IVD, WDR77, RP11-43F13.1, RP11-512F24.1, SULT1A3, COCH, RCL1, ZNF586, CYP27B1,
AC093616.4, MTHFD1P1, ASMTL, LA16C-60H5.7, AFM, AC093724.2, BAX, RP11-27I1.4, UGT1A6, NR0B2, MYADML2, RP11-570G20.1, CPSF1P1, RPL23AP59, CARHSP1, H2BC11, CTD-2313N18.7, LINC03124, RP11-752G15.4, RIOX1, FAM91A3P, ADAM20, OVCA2, SSU72, NBEAP3,
MT1X, C1orf159, GAPDHS, SIK3, VXN, RPS3P6, SAA1, PSPC1, KRT8P46, AC068279.3, ARGFXP2, C3orf86P, CCM2L, DUXAP8, NLRP3P1, RP11-403I13.4, FKBP4, TUBA3D, RHOBTB2, VPS11, PRDX1P1, GTF2IP14, CDRT15P1, PABPC1P4, ADPRHL1,
OR5E1P, FAM90A12, TEN1, ULK4P2, MAPKBP1, CHMP4A, HNRNPA1P35, YPEL5P2, LRRC37A15P, RP11-723O4.3, HPD, RP11-346M5.1, RP11-79P5.3, RNF2P1, ZBTB45P1, RP1-37E16.12, OR2C3, SPTLC1P1, PDPK2P, ACTG1P3, GOLGA8F, HNRNPA1P7, SLC2A10, ZBED1, PSME2,
E2F4, ZNF629, TP53TG3D, CYP4F23P, IGHE, POU5F1B, REP15, AP003419.11, SH3BP5L, RP11-262H14.11, HMGN2P36, LBX2, RP11-83J16.3, TRIM17, ACTG1P10, AC243587.1, HMGN2P5, RP11-274B21.2, DUXAP9, AC010547.9, IGKV3OR2-268, RP11-73B2.6, PMM2, CYP19A1, RP11-64D22.5,
PCBP2, ADORA1, ZBTB32, AC092835.2, CTB-75G16.1, RP5-1065J22.4, RP11-81A22.5, NBPF7P, TPT1P5, RP4-669L17.8, UBE2L4, DCAF4, IL9RP3, XXBAC-BPG181B23.6, KRT18P7, ATP2A1, RP11-184J23.2, PHB1P19, FAM238A, ANKRD62P1, PDCD6, LHX4, RP11-55J15.2, ASS1P1, BMS1P3,
CDRT15, KRT8P47, OPLAH, CICP16, RP11-343C2.9, SAA2-SAA4, RP11-551L14.8, ANXA8L1, SPDYE18, SFTA3, FAM86EP, AC012501.3, LDC1P, SPDYE2B, CLCA3P, PCED1B, RP11-192N10.2, EIF4BP2, AF001550.9, AC007228.8, BMS1P21, RP11-403P17.5, RP11-404P21.9, RP11-435F17.3, DCST1
